Organism: Rattus norvegicus
Source: Wikipathways, Enrichment Map gene sets

Genes (104):
Clk3, Sf3a2, Srpk1, Prpf6, Prpf4, Sf3b2, Hnrnpr, Nxf1, Nudt21, Dicer1, Snrpb2, Cpsf3, Prpf40a, Srsf3, Pabpn1, Sf3a3, Srrm1, Hnrnpu, Eftud2, Sf3a1, Sf3b3, Sfpq, Srsf7, Srsf2, Lsm7,
Sf3b5, Snrpd3, Srek1, Prpf18, Rbmx, Linc00176, Hnrnpk, Srsf5, Xrn2, Ybx1, Prmt2, Celf4, Cpsf4, Hnrnpa2b1, Ncbp1, Mettl3, Srp54a, Dhx16, Prpf4b, Smc1a, Rngtt, Ptbp2, U2af1, Sf3b4, Ddx20,
Srsf10, Snrpb, Ncbp2, Celf1, Ddx1, Sugp2, Tra2b, Clk4, Rnmt, Scamp3, Dhx15, Srsf6, U2af2, Hnrnph1, Srsf4, Hnrnpab, Rbm39, Snrpepl2, Cstf1, Cstf2, Snrnp40, Dhx9, Snrpd1, Sugp1, Cstf3,
Ppm1g, Cd2bp2, Snrpa1, Hnrnpd, Cpsf1, Prpf8, Spop, Cpsf2, Srsf9, Cdc40, Prpf3, Snrnp70, Dhx8, Phf5a, Clp1, Prmt1, Papola, Hnrnph2, Clk2, Celf2, Supt5h, Sfswap, Fus, Tmed10, Snrpa,
Rbm17, Srsf1, Clasrp, Ptbp1

Pathway: mRNA processing
Identifier: WP529
